Organism: Drosophila melanogaster
Source: Alliance of Genome Resources disease annotations
Evidence codes: IEA electronic annotation

Associated genes (1):
- Mpi (Mannose phosphate isomerase): implicated via orthology, IEA based on MPI (Hsa)

Disease: congenital disorder of glycosylation Ib
A congenital disorder of glycosylation I that is characterized by protein-losing enteropathy, cyclic vomiting, profound hypoglycemia, failure to thrive, liver fibrosis, protein-losing enteropathy with hypoalbuminaemia, life-threatening intestinal bleeding of diffuse origin, protein C and S deficiency, low anti-thrombine III levels and has material basis in compound heterozygous mutation in the gene encoding mannosephosphate isomerase on chromosome 15q24.
Identifier: DOID:0080554
Synonyms: carbohydrate-deficient glycoprotein syndrome type 1B; CDG1B; CDG, GASTROINTESTINAL TYPE; CDG Ib; CDGIb; congenital disorder of glycosylation 1b
Parent terms: is a congenital disorder of glycosylation type I; is a autosomal recessive disease
